Organism: Homo sapiens
Source: Harmonizome dataset GeneSigDB Published Gene Signatures
Set type: PubMedID
Association: gene-PubMedID associations by PubMedID of publication reporting gene signature
Measurement: association by data aggregation

Genes (15):
- B2M (beta-2-microglobulin)
- CA2 (carbonic anhydrase 2)
- CPSF3 (cleavage and polyadenylation specific factor 3)
- FABP5 (fatty acid binding protein 5)
- KPNB1 (karyopherin subunit beta 1)
- LY6E (lymphocyte antigen 6 family member E)
- NPM1 (nucleophosmin 1)
- PAX6 (paired box 6)
- PDCD4 (programmed cell death 4)
- RHAG (Rh associated glycoprotein)
- SLC44A2 (solute carrier family 44 member 2 (CTL2 blood group))
- SRGN (serglycin)
- TPH1 (tryptophan hydroxylase 1)
- TPT1 (tumor protein, translationally-controlled 1)
- TXNIP (thioredoxin interacting protein)

Set: 12869505-Table2
Study: PMID:12869505
Link: http://genesigdb.org/genesigdb/signaturedetail.jsp?signatureId=12869505-Table2
